# lipid import into cell (GO:0140354)

Organism: Homo sapiens
Source: miEAA, GO Annotations indirect mature

microRNAs (1):
- hsa-miR-335-5p
